Organism: Homo sapiens
Source: miEAA, NPInter mature

microRNAs (4):
- hsa-miR-151a-3p
- hsa-miR-331-3p
- hsa-miR-378i
- hsa-miR-506-3p

microRNA set: NONHSAG033377
